# asymmetric mitochondrial aggregation at old end

Organism: Schizosaccharomyces pombe
Source: PomBase single-locus phenotype annotations

An abnormal intracellular mitochondrion distribution phenotype observed in the vegetative growth phase of the life cycle in which mitochondria cluster together more than normal, distal to the side of the nucleus near the old cell end.

Genes whose perturbation gives this phenotype (1):
- atb2 (tubulin alpha 2): ban5-4 (unknown, Not assayed or wild type, microscopy) PMID:8876193

Identifier: FYPO:0006747
Synonyms: asymmetric mitochondrial aggregation at old cell end; asymmetric mitochondrial aggregation at old cell tip; asymmetric mitochondrial aggregation at old end during vegetative growth
Parent terms: is a asymmetric mitochondrial aggregation
